Organism: Homo sapiens
Source: Enrichr library Rummagene kinases
Set type: gene sets mined from supplementary tables of open-access papers
Resource: https://rummagene.com/

Genes (50):
MAPK11, MASP2, MAPK8IP1, MCM2, MAST4, MARVELD1, MARCKSL1, MBD4, MAP7D2, MARCKS, MARVELD3, MC5R, MBL2, MBIP, MCM8, MAPK9, MARCHF5, MBD1, MAP7, MAP4, SLC25A51, MARK1, MCL1, MAPK8, MBD5,
MAPT, MCFD2, MB, MAPKAPK2, SLC25A52, MCM3, MAPK13, MAU2, MCM4, MAT2A, MATN1, MBTD1, MBNL2, MARK3, TAB1, MCM3AP, MBD2, MBP, MAPRE2, MARCHF3, MAPK8IP3, MCOLN2, MC4R, MCM7, MCCC1

Set: PMC4060771-170289.f1.pdf-198-MAP3K7 MAP3K7
Study: PMC4060771
